Burkholderia plantarii: curated Gene Ontology annotations
Source: UniProt-GOA
Evidence codes: EXP inferred from experiment; IPI physical interaction

protein binding (molecular function, GO:0005515)
- lip (Triacylglycerol lipase): enables, IPI with UniProtKB:Q05490 PMID:16518399
- lifO (Lipase-specific foldase): enables, IPI with UniProtKB:P0DUB8 PMID:16518399

plasma membrane (cellular component, GO:0005886)
- lifO: located in, EXP PMID:8412704
